Organism: Homo sapiens
Source: ChEA3 tissue library, innate immunity
Content: genes co-expressed with the factor in samples of this tissue

Co-expressed genes (300):
SHC4, LDHAL6CP, GADL1, OLA1P3, LECT2, ZNF571, AL023806.1, CHMP1B2P, RTKN2, ACSM2A, ARHGAP28, NLRP11, RGR, ZNF519, ADH4, CPN2, AC008072.1, UNC80, REDIC1, TEX9, ANKRD20A19P, FAR2P1, RGSL1, DNAH6, KIAA0825,
LHFPL5, TPRXL, DRC3, PTPN3, MTRFR, TRAPPC3L, AC007322.1, RP11-25L5.2, CSTP2, LL22NC03-102D1.16, RP11-463J7.1, CDY12P, CDY13P, MTND3P3, IL33R, BMS1P17, RP11-656A10.1, FYB2, AC009237.4, USP9YP12, ATXN3, IGKV3OR22-2, UGT1A5, OR5BH1P, CYP4A26P,
RP1-43O17.1, AC009947.2, C12orf60, WDR72, LSM1P2, CCDC171, DDX50P1, C4BPB, CCDC125, GALR1, LPAL2, ERVW-1, TIGD1, SLC52A3, RP11-551L14.4, SLC36A2, HHLA1, RDH16, OR6C5P, TTC6, SPTLC3, RP11-281H11.2, RP5-926E3.1, RP11-696F10.1, OR9G2P,
RP11-338I24.1, OR2G1P, RP11-485O14.1, GABRP, FBXO15, FUT3, RP11-54J7.2, RP11-118E9.1, KRTAP19-10P, RPL18AP17, RP11-340I6.11, SNRPGP16, BP-2168N6.1, ABHD12B, OR51P1P, WTIP, RP11-427G18.1, CATSPER2P1, RP11-74D3.2, KCNV1, RP11-157F24.1, DEFB128, AC016991.1, ZNF695, ZNF670-ZNF695,
CEACAMP9, SCGB3A2, MTND3P20, RP11-402K9.1, RP3-499B10.3, DLEU1, SPATA6L, RP3-406C18.1, RP11-341A22.1, ADGRF1, LGSN, RP5-961K14.2, A1CF, ASPA, AC009237.6, RP11-629O19.1, RANBP17, B3GALT5, ROCK1P1, PATE2, AC005794.1, AC007274.2, TAC4, CAPS2, ACSM2B,
EPS15P1, GLRA3, HNRNPA1P31, AKR1B15, RP11-89A16.1, RASSF6, OR8A1, RP13-526J3.1, OR5L1, OR51A4, SLC14A2, OR5P2, MDH1B, C20orf144, RP11-326I11.1, RP4-666O22.3, FOXL2NB, AC011998.4, CST2P1, CCDC30, RP11-308D16.2, SUCLG2P4, EPPIN, SMIM31, OR6N1,
MTND5P35, RPL30P6, RP11-393I23.3, DCDC1, BCO2, OFD1P10Y, OR51A2, AC009310.1, OR10A4, ALG11, CDHR2, DEFB106B, ANKRD36BP2, ENPP6, ZNF493, FAM186A, MTATP6P14, CYB5R5, ADH1B, CDC20B, DEFB110, RP11-960H2.2, RP11-5P18.11, MYO3B, OR8B1P,
RP5-1004I9.2, FUT1, RP5-1063M23.3, AC018717.2, OR52Z1, CALB1, CTD-2311M21.2, RP11-24P24.1, USP17L16P, IGHVIII-13-1, MTCO1P48, AC097499.2, RP11-812E19.13, RP11-200A13.1, RP11-12D5.4, IGFL4, PTCHD1, KB-1433G4.1, MTRNR2L13, AC010154.2, DEFB116, MTND6P2, RP11-186O14.7, OR2T3, MTND4P33,
C8orf34, BMS1P12, RP11-282M16.1, RPS15AP34, OR10D5P, GSTA11P, AP000435.3, FCRL5, MAGEB10, MTCO2P25, OR51H2P, PRR30, TMCO5A, MTND5P24, HSPE1P14, NXNL2, YRDCP3, XX-CR54.1, OR52J3, ZKSCAN3, PHB1P17, MTRNR2L2, CABS1, OR10J7P, APOB,
RP11-380D15.2, OR52E5, OR8B4, DGAT2L6, OPN5, RCBTB2P1, ZNF734P, LCE6A, MTCO3P10, MTCYBP15, ACTG1P13, OR2T27, OR52H1, CUX2P1, GPX6, RP11-104D21.2, CCDC122, FAUP2, FAM197Y4, CYP2A6, RP11-736K12.1, MTCYBP5, AC018880.1, MTND4P22, RP11-956A19.1,
LINC00680, MTND5P27, TSPY10, AC093166.3, PRELID1P2, MRPL2P1, MTND4P27, MTND2P18, RP11-226P1.1, AC073072.6, RP11-12N13.2, MTCYBP1, OR5AZ1P, RP13-278H16.2, AC073464.6, RP11-393N4.1, ABCC13, AC004866.3, TAS2R16, E2F4P1, OR6C64P, OR2M4, KRT127P, CTD-2613O8.1, OR9L1P,
CCDC169, OR7E163P, KRTAP10-2, PPP1R10P1, VN1R68P, TRAV9-1, SLCO4C1, RNF138P2, CACNA1S, GPAA1P2, RP11-983C2.1, PLA2G2C, RP11-305F5.2, MTND4P29, RP11-464I4.1, AC144838.2, AC010967.1, AC004911.2, RP11-375A20.1, CTCFL, RP11-454K7.2, OR2M2, MTCO3P38, OR4N5, C8A

Transcription factor: ZNF365 (zinc finger protein 365)
